Organism: Homo sapiens
Source: Harmonizome dataset DGIdb Drug Targets 2026
Set type: drug
Association: protein-drug associations by data aggregation and curation
Measurement: association by data aggregation

Genes (25):
AKT1S1 CRTC1 CRTC2 PIK3R4 PIK3R6 PIK3R3 PIK3R5 PIK3R2 PIK3R1 VHL NOS3 PIK3C2G PIK3C2A PIK3C2B MTOR PIK3CA PIK3C3 PIK3CD PIK3CB PIK3CG PTEN AKT1 NRAS BRAF TP53

Gene list: GEDATOLISIB
Link: https://dgidb.org/results?searchType=drug&searchTerms=GEDATOLISIB
